Organism: Rattus norvegicus
Source: miEAA, GO Annotations indirect mature

microRNAs (21):
- rno-miR-29b-3p
- rno-let-7a-5p
- rno-miR-139-5p
- rno-miR-290
- rno-miR-133a-3p
- rno-let-7e-5p
- rno-miR-29a-3p
- rno-miR-30b-5p
- rno-miR-34a-5p
- rno-miR-98-5p
- rno-miR-382-5p
- rno-miR-485-5p
- rno-miR-204-5p
- rno-miR-107-3p
- rno-miR-133a-5p
- rno-let-7b-5p
- rno-miR-338-3p
- rno-miR-27a-5p
- rno-miR-203a-3p
- rno-miR-320-3p
- rno-miR-150-5p

microRNA set: epithelial cell differentiation (GO:0030855)
